# fibroblast migration

Organism: Sus scrofa
Source: Gene Ontology annotations
Aspect: biological process
Evidence codes: IBA biological aspect of ancestor; IEA electronic annotation

Cell migration that is accomplished by extension and retraction of a fibroblast pseudopodium. A fibroblast is a connective tissue cell which secretes an extracellular matrix rich in collagen and other macromolecules.

Genes annotated directly (4):
- CCN3 (cellular communication network factor 3): involved in, IEA
- IQGAP1 (IQ motif containing GTPase activating protein 1): involved in, IBA
- PML (PML nuclear body scaffold): involved in, IEA
- TNS1 (tensin 1): involved in, IBA

Identifier: GO:0010761
Synonyms: fibroblast cell migration
Parent terms: is a ameboidal-type cell migration
